Hepatitis C virus HCV-KF: curated Gene Ontology annotations
Source: UniProt-GOA
Evidence codes: EXP inferred from experiment; ISS sequence or structural similarity

host cell cytoplasm (cellular component, GO:0030430)
- Q01403 (Genome polyprotein): located in, ISS

host cell endoplasmic reticulum membrane (cellular component, GO:0044167)
- Q01403: located in, ISS

host cell lipid droplet (cellular component, GO:0044186)
- Q01403: located in, ISS

host cell mitochondrial membrane (cellular component, GO:0044191)
- Q01403: located in, ISS

host cell nucleus (cellular component, GO:0042025)
- Q01403: located in, EXP PMID:7815494
